# adenomatoid tumor

Organism: Mus musculus
Source: Alliance of Genome Resources disease annotations
Evidence codes: IEA electronic annotation

A small, circumscribed, benign tumor of the genital tract, composed of small glandlike spaces lined by flattened or cuboidal mesothelium-like cells. (From Dorland, 27th ed)

Associated genes (1):
- Traf7 (TNF receptor-associated factor 7): implicated via orthology, IEA based on TRAF7 (Hsa)

Identifier: DOID:746
Synonyms: adenomatoid tumors; adenomatoid tumour; benign localised epithelial mesothelioma; benign localized epithelial mesothelioma
Parent terms: is a benign mesothelioma; is a adenoma
